Organism: Caenorhabditis elegans
Source: TF2DNA, genes with a predicted binding site upstream (part 3 of 6)

Predicted targets, continued:
his-19, F22B5.6, rnf-1, cyp-33C3, C50D2.7, mrps-7, emb-9, sra-32, ndub-10, ZK1058.3, B0495.7, R06B9.5, T22D1.3, gid-2, F58E6.11, gpa-18, ttn-1, Y55F3BR.2, Y69A2AR.18, ttr-8, msp-55, Y47G6A.33, M04C9.2, ZK678.3, glf-1,
str-118, rhr-1, tsfm-1, nhr-98, hlh-8, F35C11.7, F58E6.4, K09C6.2, C01B10.3, dnj-18, cyp-13A2, F56B3.9, T09F5.10, snr-7, cox-10, qdpr-1, npp-22, oac-11, acer-1, str-196, srt-45, adah-1, F52E10.2, sdz-26, best-12,
F56D6.14, C03G6.17, F21D12.3, R106.1, clc-5, W09C2.9, twk-25, unc-69, pcdr-1, F43C11.11, C33B4.4, srx-66, mthf-1, T07F12.4, C05G5.5, Y45G12C.1, rpb-10, tbb-1, srd-53, ubc-17, ocr-2, hex-1, W10G11.3, rpt-2, snap-29,
smg-1, btb-15, T10B10.8, pak-2, chil-1, srbc-20, T05C12.8, irld-60, Y37H2A.13, W02H5.10, aakg-1, Y53G8B.1, nola-3, srd-8, nkb-1, Y95D11A.1, srt-27, F58D12.1, ubc-19, irld-34, syx-17, srz-23, T13H5.8, T12G3.4, F36D1.6,
T10B9.14, let-92, C09D4.1, rsd-3, Y65B4BR.1, T08D10.5, K08D8.5, baz-2, rhr-2, F52E10.3, sft-4, lem-3, K04F10.7, ddi-1, srj-21, zipt-2.3, F07G6.2, ger-1, let-355, dyci-1, ceh-44, T22B7.8, mml-1, eas-1, Y49E10.10,
spp-4, F12A10.6, Y47H10A.2, C45G9.8, Y6E2A.7, hpo-18, B0563.6, reps-1, str-174, F14H12.2, tftc-1, pgp-10, ZK666.2, nas-19, clec-4, K10C9.9, lgc-11, plrg-1, dgn-1, igeg-1, srw-69, Y34B4A.2, gcy-14, nas-24, sri-47,
drd-1, Y38H6C.18, clc-23, iff-1, grdn-1, col-3, lelo-2, R07E5.17, F56D2.2, T22F3.7, sax-1, bus-2, grl-23, T10E9.1, F28E10.4, srh-50, scm-1, asp-16, pkc-2, srx-113, T25F10.4, Y113G7C.1, R12E2.14, sdz-34, mihp-2,
B0334.10, F35D11.3, Y59C2A.1, Y46G5A.23, F07A11.5, mob-4, daf-12, srsx-31, his-13, aagr-4, ZC266.1, F35F10.10, C54E10.10, clp-2, F52E1.17, F13D12.3, ubr-1, T20F5.8, W03A5.2, lin-38, ctsa-3.1, fasn-1, pho-4, col-62, sac-2,
Y106G6G.2, dhs-12, C06G4.4, him-8, rpl-36A, srg-27, mboa-5, ced-3, srg-64, fbxb-59, Y102A5C.27, Y64H9A.2, cyn-6, M151.7, Y15E3A.4, srd-19, best-1, srh-165, tag-191, C46G7.1, col-132, K09D9.9, F01F1.2, Y51H4A.21, inx-17,
C05D12.3, F56A8.4, des-2, pgk-1, F53B1.3, K10H10.13, elpc-2, dct-16, C06E1.1, Y32G9A.12, sra-24, F52C12.6, clh-2, inpp-1, pek-1, C49A1.10, T07H6.4, clec-93, srz-54, Y73F8A.26, T20F7.1, phf-10, C44H9.6, F54F7.3, ZK470.4,
ubc-3, Y71F9B.2, fbxa-83, nhr-165, clec-206, C23H3.5, C39B5.5, R148.3, ZK1010.8, B0457.2, W03G9.10, gtnt-41, gst-5, F42C5.4, gpdh-3, F45D11.14, math-46, C42D8.1, F21D5.6, H43I07.1, npr-21, npr-16, vit-4, F44D12.2, tfbm-1,
srt-74, odr-2, tceb-3, hrpl-1, mut-14, Y24D9A.7, eif-3.E, F21F3.2, B0507.8, xpo-3, F35H12.7, pals-13, ogdh-1, nas-39, comt-1, Y116A8A.6, W05F2.3, W08E12.2, C07D10.5, drap-1, R10D12.6, F36H12.5, nimk-1, CE7X_3.1, Y73F4A.3,
ncr-1, T19C4.24, srd-66, cec-3, ddx-17, unc-24, ZK430.5, kvs-4, ins-14, Y81B9A.2, C54G7.1, srh-278, ZK287.7, srh-79, C45G9.9, gap-2, anat-1, F13E9.13, clec-171, C50B6.7, F40E12.1, fbxc-18, atfs-1, dars-1, sri-26,
npp-23, srh-222, srh-277, col-48, col-129, kola-2, K06H6.6, F56A4.4, ser-1, haf-7, nhx-5, ZK930.7, dnj-13, cogc-1, C16C10.4, B0432.8, B0238.9, T24H7.2, pept-2, exos-3, col-98, icd-2, ZK563.2, scav-2, nhr-166,
C55C3.1, C27B7.2, ZK262.20, gtf-2H5, C56E6.2, byn-1, Y105C5A.1274, dib-1, K06A5.3, apc-2, trf-1, btb-12, Y37E11AM.3, H42K12.3, gstk-1, fbxb-87, T06E6.1, exo-1, pdk-1, F48F7.6, ZK688.5, C17E7.9, his-52, T01D3.6, F48G7.10,
Y108G3AL.2, best-6, ZK1098.2, K08C7.1, fkb-8, rga-5, lmp-1, cyn-15, ubc-21, sri-67, W03H9.1, F41B4.1, cpna-3, F21C10.7, wago-1, gfat-1, warf-1, C34C6.2, F21D9.11, B0563.9, Y39F10C.3, syp-4, F41C6.4, C01G8.1, tag-115,
C07A4.3, fut-4, srh-62, prpf-4, trf-2, scav-3, cit-1.1, tsp-21, ddo-2, C05D12.7, her-1, atf-8, sec-12, vha-11, srab-21, spr-3, Y6G8.6, mttu-1, lurp-3, ets-8, F54D1.6, srx-7, H32C10.1, F13B12.4, F40H6.6,
sri-70, pfd-6, T28A8.8, C02F12.8, elpc-4, R10D12.8, F47C12.11, T25G12.1, K09E2.3, str-28, fat-1, ercc-1, nhr-253, srh-100, clec-48, F15D3.9, rpl-34, best-26, F59D12.3, unc-36, fbxa-67, srh-192, C11G10.1, F11D5.6, gop-3,
F55G1.15, rft-2, F18A11.3, E02H4.4, F16B12.7, K06A4.7, ZC190.4, sru-29, hlh-28, C18D4.8, K01B6.4, gtl-2, irld-11, sre-39, C29F4.3, R186.3, mam-4, nhr-262, str-148, F13A7.11, swah-1, tag-280, C01B10.44, Y49A10A.2, math-50,
srx-12, nep-18, spsb-2, F35C8.8, srbc-25, C30H6.5, srd-55, B0563.1, K12H6.2, W09D6.5, gtnt-52, F28B4.1, E02C12.6, tbc-1, pin-2, let-19, Y73C8C.10, T24H10.4, msp-59, F02H6.4, kin-36, nspb-1, M7.8, Y18D10A.4, fbxa-90,
Y57E12B.10, rpl-17, wshc-2, F59B10.6, ZK809.5, M01G4.1, dmd-6, ZK185.3, erh-1, F42A9.3, cylc-2, K07H8.8, ttbk-5, lam-3, metl-6, fahd-1, hnd-1, nhr-244, dyf-19, K06H7.8, srbc-40, C45B11.5, F35A5.2, W07G4.5, scvp-1,
srx-68, B0393.9, irg-3, lin-14, ccpp-1, C17G10.3, F52E10.4, fbxa-7, B0403.5, cpsf-4, F28E10.5, gstk-2, C35B1.8, elo-3, ave-1, ddp-1, Y57A10B.6, T20D4.7, sri-11, C47G2.8, vkmt-1, cey-2, C16D9.4, ctdh-1, Y44A6D.7,
pgm-2, rml-4, T10H4.4, F54H12.5, pqn-48, C02B8.3, F13H10.1, C33E10.5, C33D9.8, C50B6.3, csk-1, srg-51, uggt-2, pals-39, pid-4, F40G9.9, cest-29, glb-13, T16G12.6, irld-6, sec-24.1, gadr-6, F02D10.2, cln-3.2, C25A11.1,
abhd-3.1, pck-1, cec-6, rbg-2, Y92H12BM.1, ppk-2, C25D7.5, sri-50, mel-28, Y57A10A.24, rsd-6, F25B4.7, C05C8.5, B0280.2, pat-6, Y116A8C.33, Y73B3A.4, C06B8.11, cup-15, msd-1, F22D6.15, tbc-11, tspo-1, txt-1, mks-3,
clec-92, T22C1.11, abu-9, gfi-3, ZK909.3, C44B9.2, nep-26, fipr-19, D1025.11, F29G6.1, F37A4.5, ndx-9, sra-22, pals-16, Y49E10.27, C14A4.12, F53A2.3, clec-256, pld-1, C07C7.1, madd-2, Y54F10AM.6, K09C6.1, F48C1.11, xpa-1,
gcsh-2, srx-47, met-2, rips-1, dnj-28, C48D5.3, dmsr-1, Y105C5A.1273, F55F8.7, srj-18, nhr-243, irg-7, K03D7.8, gst-44, C42C1.8, C36C9.6, pqn-83, Y39G10AR.15, C43D7.4, ZC449.7, F38E1.11, acaa-2, W08E12.5, his-51, F17C8.9,
ztf-18, F44E5.2, flp-21, C36B1.11, T09B9.3, ZK1307.9, Y116A8B.4, denn-4, acox-3, fem-3, K04F10.3, D2021.4, F28C1.1, Y47G6A.13, cyp-13B1, kbrl-1, K12C11.5, Y67D8C.6, ZK616.3, swt-6, skr-10, rps-13, F53F8.6, srt-32, R02E12.4,
srh-159, C04C3.7, dao-5, C50F2.1, mec-18, R02D5.8, srh-60, bath-39, srw-9, K04G2.10, png-1, T03D3.5, prx-1, sru-20, C33D9.6, eif-2Bdelta, H20J04.7, nhr-221, T13G4.5, Y42H9AR.4, Y64G10A.7, 21ur-13277, nsf-1, C24H10.2, F28A10.7,
prx-11, C44C10.11, lmd-3, C25A6.1, C35C5.9, C04C3.6, dnj-21, R03H10.2, R12A1.3, vha-4, paxt-1, Y57G11C.1143, K09C4.9, K09C4.7, srt-29, mltn-8, pas-7, msp-49, lin-31, ncs-1, nssp-62, pph-4.2, F21E9.2, nfyb-1, Y38C9B.3,
cyp-25A1, rps-10, acdh-8, K08D8.10, nlp-3, ari-1.2, Y49F6B.2, cdc-25.4, F35C8.9, dmsr-6, C15H9.3, zgpa-1, ugt-60, hint-3, Y19D10A.17, F26A10.2, F48C1.9, nhr-180, F43C11.2, ZC155.2, lin-11, Y48G1C.11, nssp-21, R13H4.2, F49F1.10,
nhr-238, F26F4.2, frpr-4, nte-2, lys-9, npp-12, ptr-25, C44C10.7, srh-287, Y22D7AL.13, F14F9.3, C14A6.13, C38D9.2, cyb-1, Y38F2AR.3, glb-18, F16G10.8, oac-39, B0393.8, swip-10, Y87G2A.1, ain-2, Y17D7C.6, C27D6.3, ZK892.4,
C01G5.5, nhr-114, pal-1, Y44A6D.3, C49F5.3, del-5, oac-50, R02D5.3, col-95, T22D1.5, nhr-82, gsp-1, hum-1, catp-5, col-53, F08D12.3, ssp-16, srg-21, cul-4, kin-5, F21H7.12, T02B11.9, acy-3, nex-3, pik-1,
rpb-9, spex-1, acox-1.5, M01G12.6, sru-25, crn-7, mtx-2, T18D3.1, srw-39, srz-1, B0025.4, cul-2, fmo-4, C53B4.3, mtd-1, B0302.2, C34C6.9, rnf-121, nhr-273, Y17G7B.12, C08F11.3, sra-39, sao-1, F49E2.2, hil-7,
ZK418.7, nab-1, set-21, F35E8.13, zag-1, F27C1.13, Y67D8B.1, fbxa-79, str-90, F27E5.5, R02E4.2, grsp-1, F49E8.6, clec-26, mboa-4, F40G9.19, nlp-89, gtnt-46, F39D8.3, srj-14, Y51B9A.8, cyp-14A2, C32H11.3, srj-53, fbxa-220,
F13A7.14, EEED8.4, fbxa-108, K09A11.1, C37H5.5, ccch-5, tag-180, calu-2, ceh-5, str-185, trpl-5, hlh-1, R09A1.3, T04C9.1, C24H10.3, Y43F8C.17, spds-1, yop-1, T09D3.3, str-122, F46C8.8, str-9, grk-1, fbxa-125, sbt-1,
F49D11.4, T24B8.3, ptp-5.1, Y38H6C.23, try-5, acs-22, C46F2.1, F44A2.7, B0212.6, smf-1, Y61A9LA.3, herc-1, D2023.4, mrpl-41, K06A4.2, C03H5.9, fdgt-1, tni-4, F13C5.1, stn-2, wdr-60, C53A5.16, lrx-1, K08E7.4, F27C1.2,
bus-28, dyb-1, plpp-1.3, taf-13, unc-132, W03G11.4, fbxc-42, Y22D7AL.10, K08B4.5, dxbp-1, Y73B6BL.270, pgal-1, F10G2.1, sto-6, casy-1, fbxb-102, C09F12.3, cey-1, srbc-68, M110.3, best-13, clec-252, Y9D1A.2, F44D12.6, T08H4.2,
nas-17, gpc-2, K10H10.4, nucb-1, natb-1, W05G11.2, bli-3, C05C9.2, B0464.6, cct-4, C18H7.12, sdz-31, H27M09.5, Y40A1A.1, cdc-37, snb-1, aptf-3, grl-26, D1046.16, ugt-23, F53H2.3, noca-2, rps-15A, prp-38, Y73F8A.20,
phyh-1, Y75B8A.18, F16B4.4, sam-10, tba-2, F55C12.4, adbp-1, fbxc-5, fbxb-70, C17B7.4, fubl-2, inx-18, amt-4, F54E4.2, C06A8.6, cyp-34A6, tebp-2, K03B8.11, gcna-1, nhr-102, ttx-1, clec-71, F15A4.2, srfb-1, frh-1,
nssp-61, Y62H9A.13, lro-1, F23C8.12, C38C3.7, gtnt-16, Y69A2AR.1, ntl-3, flr-4, txdc-12.1, Y37F4.4, F36D1.4, best-8, pgp-5, Y34D9A.8, C05D12.1, ZK380.5, R05H5.7, Y16B4A.2, nep-2, pfd-5, cwf-19L1, rgs-7, fars-2, nhj-1,
F58G1.2, C45G9.10, nape-1, T15H9.4, F47B3.5, zak-1, T22D1.18, T04H1.5, unc-75, hsd-2, psf-3, sek-5, srd-25, C34F6.5, ulp-3, R05D7.7, pals-37, gtnt-47, H12I13.2, unc-23, sru-44, F14D2.8, trim-21, srt-15, Y39C12A.9,
R05A10.7, C05B5.5, C06B8.2, tct-1, F59E11.7, acox-1.4, R01B10.2, F55F8.3, Y49E10.29, ndua-5, F26F4.5, Y73B3A.1, R07E5.11, B0554.5, cmd-1, cest-2.3, dcn-1, Y44A6C.2, wbp-4, acr-12, hrg-13, afmd-2, dlat-2, srv-27, T13F3.8,
cytb-5.2, cpn-2, Y106G6D.6, sma-3, mltn-3, E02H9.9, Y105C5B.19, mrps-24, exl-1, mlc-3, ubxn-2, cyp-34A2, H09F14.1, kin-24, ubc-22, col-139, scl-5, Y43F8B.17, E02C12.10, F18A12.2, fbxc-11, F56D6.6, T25D3.3, sulp-8, B0250.18,
fbxl-1, Y47D3A.34, srbc-5, mpc-2, clec-172, H12D21.11, C30G12.3, sru-31, F38C2.1, Y39G10AR.9, suex-1, C06E2.2, fbxa-159, rei-2, srd-16, srw-89, dtmk-1, pigk-1, hpo-25, tcab-1, str-209, rho-1, T27E7.4, cec-4, Y57G11A.4,
C26B2.7, Y111B2A.21, cpt-2, pmr-1, Y73F8A.33, EGAP2.2, F54F12.1, emc-6, sru-17, coq-8, C05E11.2, F55G7.4, rif-1.1, Y82E9BL.18, emb-8, F49E8.7, Y51H4A.22, dph-3, F27C8.2, srab-3, mxl-1, H39E20.1, trxr-2, T26H5.8, ZK813.2,
Y95B8A.6, nphp-2, Y5H2B.3, mig-32, nlp-40, Y43F8B.20, C33E10.1, lin-8, F41E7.9, C52B9.10, klp-19, F25H8.2, sms-1, Y62H9A.2, T20D4.3, str-161, trak-1, bre-5, cutl-3, ptr-20, ZK112.3, C50F4.1, dhhc-4, rpa-2, T25B2.1,
K05F1.1, aha-1, best-16, H12D21.6, gpa-14, lron-14, clec-215, Y26D4A.21, Y32G9A.3, ssp-32, str-252, F56D6.8, F12E12.2, srlf-37, mppb-1, snx-1, clec-127, T24C4.5, Y39H10A.5, K03A11.6, F14D2.7, gcy-18, sru-4, Y27F2A.8, T04D1.2,
srz-85, W01B6.4, ZK945.4, clec-45, ugt-10, F52H2.3, snr-1, decr-1.2, T24E12.13, D1086.10, Y48G1C.7, K09H9.5, Y46E12A.5, F49C12.11, clec-243, rpl-38, nrf-5, R07E4.5, M195.4, F44E5.15, T25F10.3, sup-12, F10D7.3, repo-1, Y39D8A.1,
C07A9.10, pals-17, C11E4.6, lgc-31, F13E9.11, F46G11.2, E02H4.7, col-106, cpn-3, T06G6.6, asd-1, dct-15, R11F4.2, Y51H7C.1, gskl-2, rpl-29, K07F5.17, ZK105.3, athp-2, abt-5, ajm-1, msrp-1, Y65B4BL.3, C09E7.9, arf-1,
C08F11.17, C43E11.12, C48B6.2, spe-44, T28C6.5, Y47G7B.2, F35C11.5, T11B7.1, H09G03.1, Y45F10C.6, cpx-1, srz-63, F07C6.2, tnt-4, F52A8.1, syx-5, ZK856.14, mafr-1, asp-3, C14E2.3, alh-6, C49C3.9, toca-1, col-141, Y34B4A.4,
Y67D8C.2, str-162, imb-3, W07B8.4, C49A9.2, Y116F11A.1, msp-51, mrpl-54, fbxb-55, nmur-1, lron-4, K02E7.1, hsp-16.21, Y53F4B.51, T07H3.8, tag-340, mfsd-8.5, skpo-1, flp-8, sek-1, dhs-5, nol-14, F39H2.3, tsct-1, trx-3,
T22C8.4, thn-5, magu-4, Y48A6C.6, R12E2.11, cwp-5, npax-2, flp-5, F49C5.3, rrf-2, mes-1, F43E2.11, chil-10, C36E6.8, snrp-3, F10E7.6, T24D5.1, clec-162, fkb-5, rde-12, clec-108, moe-3, plx-1, Y71G12B.3, dsl-3,
pcrg-1, C09B9.85, tba-7, dog-1, sprp-4, C17C3.15, fkb-1, eelo-2, sre-45, nsph-4.3, glb-28, F28B3.1, rpa-1, F38G1.3, C06C3.4, C06A5.8, thn-4, C09G5.13, egl-43, idpp-7, fipr-14, K05F6.4, H04J21.1, gcy-12, F12A10.9,
pqn-31, F09G8.7, C45H4.18, ZC477.3, fsn-1, tbc-17, W02C12.2, Y27F2A.10, F55G7.1, sri-25, oct-2, F48A11.4, nhr-208, pzf-1, T15B7.14, T24H10.1, rgs-4, F56C3.3, irld-40, fbxb-24, F16B4.5, lys-8, Y82E9BR.6, srh-125, D2024.5,
fbxa-184, hsp-1, F13B9.2, Y18D10A.21, lido-13, gpd-4, hecw-1, ceh-33, sdhb-1, dnj-1, old-1, rol-8, R04B3.2, rtkn-1, smex-1, W06G6.20, F44G4.5, cox-6B, T05C12.15, C06A6.2, hlh-14, F07B7.1, nxnr-1, Y22D7AL.1, fbxb-74,
W08E12.4, ZK945.6, catp-7, dbd-16, irld-47, str-171, Y48G10A.6, ins-35, acp-7, Y71F9AL.11, ncs-5, soc-1, lsm-5, nhr-270, ZK262.2, ZC412.3, sru-3, ZC487.1, cyp-33C7, zig-4, srx-82, F53C3.1, Y71G12A.4, ima-1, srx-101,
C08B6.10, F25H5.8, clec-118, H20J04.9, ZK673.6, irld-63, Y79H2A.2, pnk-1, rcat-1, Y50E8A.5, atat-2, cyp-29A2, arrd-19, W05B10.3, idpp-10, ucr-2.1, C03C10.5, msh-5, tig-2, rpt-6, VB0393L.2, cku-70, mrps-5, nspa-9, top-3A,
H05C05.1, col-124, Y106G6H.8, lnkn-1, T07D3.2, eat-17, ZK686.6, H14N18.2, pghm-1, C05D12.4, Y32B12B.2, tent-5, F21C10.1, F28A10.4, eif-6, T28D6.4, F56A4.6, shc-2, oig-1, aptf-1, abu-12, Y38E10A.24, spd-2, C01B4.7, nep-3,
K07A1.3, ttll-5, K10D11.6, ilc-17.1, gbh-2, mnat-1, cku-80, F53B6.5, F45E1.1, K07E8.1, C55A1.7, ZC13.1, mtm-10, Y110A2AL.5, F44E2.7, nog-1, F42E8.1, srh-303, M04B2.4, edc-3, F56A4.12, ubxn-1, hxk-1, ZK816.1, fbxc-39,
H20J04.1, bop-1, Y23H5B.5, clec-238, C44B7.11, hot-4, T22C1.9, lgc-24, ZC239.21, Y69H2.1, sre-32, K12B6.8, ephx-1, C18H7.11, T13A10.1, W10D9.2, T25D1.2, Y32B12C.3, vps-60, sop-2, mtre-1, W06G6.12, Y47D3A.31, R02F2.1, twk-24,
fbxb-22, nhr-104, phb-2, his-65, gst-12, Y39A1A.24, nlp-63, C06C6.1, acbp-5, K07A1.20, F20E11.5, sut-2, ncs-7, arrd-15, Y61A9LA.4, ile-2, C26C6.9, C56C10.7, lin-36, T25B2.3, srz-64, mdt-9, T15H9.5, F41E6.8, R05A10.1,
C27D8.1, C08F8.2, irld-55, ifc-2, M18.3, D2096.5, C18H7.6, F46C3.2, Y48C3A.5, iscu-1, fbxb-57, fbxb-53, srd-38, srv-5, F22E5.2, lipl-8, fbxa-18, srr-8, Y110A2AM.4, wdr-83, hmgr-1, C17E4.19, fbxa-185, ZK1251.3, Y9C9A.5,
F55D12.1, E04F6.6, C16C8.18, frpr-12, pho-11, srbc-84, gtf-2E1, K11E4.6, mrps-10, ddx-52, fbxb-32, F23H11.7, T25B6.6, ppfr-1, C49F8.1, elo-8, F02D8.4, Y92H12BR.7, F10G7.9, nssp-57, acl-8, srw-100, fbxa-9, W04E12.3, nhr-257,
clec-223, C17H11.1, kdp-1, ceh-87, B0454.5, B0353.1, soc-2, gst-4, Y55F3BR.6, fbxa-73, K07A1.6, mai-2, rsp-8, C29F5.1, str-15, arrd-25, Y106G6G.4, srz-16, basl-1, grd-15, C25H3.14, dyn-1, zig-1, rpl-8, K11D12.12,
C12D8.20, toe-4, R08E3.2, K03D7.9, ZC15.1, ZK930.4, C14A4.13, dma-1, tbx-33, daf-14, F19G12.10, Y71G10AR.1, F53B2.8, clec-213, prp-17, C02F5.5, unc-39, M28.9, F47E1.5, Y106G6H.14, C04F12.12, Y17D7B.2, ssu-1, Y50D7A.13, gtf-2E2,
fbxa-60, glb-20, F29B9.8, ing-3, Y25C1A.14, Y43F8B.15, irld-25, npr-27, nlp-48, Y46E12BR.1, hsp-12.3, D2030.7, srt-22, thoc-5, dlc-3, dlc-6, C10A4.4, B0416.7, ugt-22, cdk-12, best-25, dkf-2, R12H7.4, T13F2.6, F22F1.2,
Y54G2A.49, dnj-23, hmgs-1, fbxl-5, madd-3, math-24, sri-16, F44D12.10, C52E4.12, B0379.7, srw-130, F16H6.4, ykt-6, T28H10.2, phat-6, F52B5.2, F32D8.13, gpd-2, C39D10.1, srh-210, sti-1, srg-23, sphr-1, ZK994.6, lpr-4,
C50E3.9, T10G3.1, mag-1, polh-1, C08E8.9, ifa-4, VW02B12L.2, Y34B4A.7, F57E7.4, Y64H9A.1, unc-32, C39D10.11, pigl-1, C31C9.6, spp-14, R02D5.9, F59B1.8, sax-3, bath-3, erl-1, rpl-30, pmp-3, Y47D3A.1, anp-1, K04F10.1,
nkat-3, fil-1, C03A7.12, mfsd-13.1, elt-6, klp-10, erm-1, nhr-234, Y39B6A.37, pid-2, lge-1, perm-1, romo-1, pals-31, nhr-209, R01H2.4, bcmo-1, M01D7.9, C17F4.2, oac-54, cdr-6, prmt-9, ttr-15, nhr-197, dis-3,
F38E1.10, W03D8.9, flh-3, ins-10, slc-25A46, mrpl-46, ZK622.4, inx-8, elf-1, oac-27, lpr-3, daf-16, F26F4.8, C31H1.7, kola-3, ptr-6, dcs-1, tgt-2, C07A9.12, nssp-74, ubc-20, C06A12.3, hex-4, ruvb-2, ptb-1,
srh-272, nubp-1, suf-1, best-11, snt-2, nphp-4, inx-6, mig-23, B0019.2, spig-7, F54E7.9, srd-34, melo-3, dpy-2, fbxc-2, F57A10.2, D1086.12, C49C3.20, F52F10.2, cat-2, F28B1.5, K09C8.9, C06G4.6, acl-12, lect-2,
F31E3.2, idpp-12, T02H6.4, Y27F2A.6, T05C1.3, W05H12.1, metr-1, srx-65, pals-28, F25A2.1, D1025.1, mrg-1, rsl-24D1, R11F4.1, F10A3.16, T24E12.3, mif-3, cct-1, dbd-5, Y65B4A.4, lin-54, C29F3.7, T25B9.6, F23F1.10, fln-1,
rpl-24, W08E12.7, npr-18, K06H6.2, old-2, srh-134, txt-7, nhr-144, Y46G5A.22, srv-6, wht-7, cept-2, ctbp-1, ain-1, smrc-1, H14E04.4, sel-12, srh-61, swsn-1, F36G9.13, R08A2.9, ZK637.14, pdp-1, C35A5.11, ttr-7,
F55A11.11, dmsr-2, trpp-6, srv-13, T06F4.1, F25B5.5, srlf-19, F13E6.1, K11H12.1, sdha-2, daf-25, nekl-1, comt-5, dnj-22, K02E10.4, Y82E9BR.7, R03E9.2, syp-3, math-2, cgr-1, C14A11.5, C01B10.7, gtnt-21, F15E6.10, C26B2.5,
M03A1.8, B0507.15, F39E9.6, dbl-1, Y39B6A.18, clec-73, gab-1, F22B5.4, B0261.5, abce-1, hdl-1, rnst-2, nhr-261, F56F4.8, duo-1, cpg-1, lips-8, drr-2, col-174, best-3, hda-10, Y119C1B.10, nhr-25, F26D10.13, capg-2,
str-38, ZK1127.4, Y45F10B.13, math-33, F43H9.4, clec-50, B0564.9, hpr-17, C05B5.2, prx-10, Y106G6H.9, C03D6.1, F36H5.8, B0294.3, srbc-70, tomm-22, rsr-1, T27A10.2, gda-2, dhs-30, xpg-1, F22B8.3, W01D2.3, srxa-10, clec-60,
F58B6.1, C17E4.2, gsnl-1, cepr-104.2, rsef-1, Y111B2A.1, C18D4.6, gpx-3, C23H4.8, K09H11.15, F44F4.10, T06G6.8, tppp-1, F53B6.7, chin-1, C14B9.10, arrd-3, gsp-4, C25F6.1, fbxa-224, T13F3.4, lin-10, C10G11.6, Y71F9AL.12, Y95B8A.4,
T20D4.4, B0244.10, nlp-28, str-4, C10C5.3, vab-3, C47E8.4, gst-20, F56A11.6, F28H6.6, F13B12.2, mys-1, Y17G9A.4, try-4, pals-11, C23H5.8, F32A11.1, Y64G10A.10, Y105C5B.1413, ttr-34, C32B5.13, daf-38, mec-17, K08C9.7, mesp-1,
F55C9.5, F14B6.6, fbxc-28, sprr-1, appg-2, C18A11.6, cutl-18, cwf-19L2, T05F1.2, his-35, C17E4.1, col-108, sto-4, grwd-1, srh-217, F16B4.7, fbxc-30, F57B1.5, mre-11, lgc-41, ZK669.2, nhr-259, cutl-6, nasp-2, zhit-1,
R148.7, nra-2, EEED8.2, srlf-34, sur-2, F13H10.5, irld-35, srw-62, thum-3, T13F2.2, T15B7.1, lys-1, F44A6.3, nhr-138, dpy-6, C08E8.11, K08H2.7, cyp-35A3, B0252.5, dhs-18, Y51H4A.2, F35H12.1, unc-5, K10D6.4, gadr-2,
eat-20, C49H3.3, Y47G6A.25, hxk-3, Y59H11AR.4, srx-89, F22G12.3, C43E11.9, gtnt-12, C26D10.6, F59E12.9, hot-9, C17C3.5, npr-28, rfc-4, oac-16, C34H4.1, ulp-4, T27A8.3, fkh-7, W05E10.2, srbc-48, tre-4, bah-2, C16D9.3,
B0244.7, F58B4.5, F23F12.13, rfgp-2, rgs-3, ZK669.5, C55C3.2, C45E1.5, glh-2, F10E9.1, sdpn-1, ZC101.1, lid-1, Y82E9BL.19, F52F12.9, wnk-1, F30F8.10, clk-2, glt-1, lron-3, oig-3, taf-5, rpia-1, bed-2, vab-8,
rpac-19, Y40B10A.4, pas-2, K07E3.9, Y10G11A.1, gnrr-5, nspg-11, grl-19, srh-305, W05F2.6, cyp-35B1, srh-123, C50F7.9, taf-12, clec-24, srt-67, popl-1, C36F7.5, str-190, patr-1, C49C8.3, T02G5.7, K01A6.4, C36B1.6, K07D4.2,
C53C11.1, Y38H6C.13, col-127, flor-1, srm-3, nstp-7, C46E10.1, dct-14, sul-2, F28A10.2, ncx-10, rpl-36, ife-2, col-159, C41H7.1, pigt-1, R11D1.2, M153.3, isp-1, sru-13, got-1.2, unc-115, fbxa-172, T28A11.20, gtnt-5,
R07E5.4, W05H9.2, nhr-265, ZK105.8, C14A11.2, F38E1.6, fkh-2, ztf-23, rpap-2, rhgf-1, F45F2.10, C34E10.9, prg-1, kvs-2, F20A1.2, ppm-1.A, fbxa-166, C35B1.9, F26F2.13, fbxb-34, toc-1, hmbx-1, flp-1, jmjd-3.3, bus-5,
ZK524.4, F21C10.4, Y54E5B.2, C15H11.10, twk-18, sri-7, slc-28.2, F59B1.2, dhs-2, frpr-9, ifta-2, tbc-18, rps-19, fbxb-25, T28B8.4, col-85, ZC308.4, nep-21, Y7A5A.13, unc-97, Y116F11B.8, F28F8.9, K07B1.8, snt-6, obr-3,
gen-1, prp-31, col-61, bir-2, glb-34, exc-1, C38H2.3, Y39B6A.9, F12E12.1, ilys-2, Y41C4A.12, T18D3.5, Y22D7AR.6, Y57A10A.29, marc-4, fbxa-54, cest-5.1, vha-12, F19B10.3, dgs-1, slcf-2, ahsa-1, vglu-3, his-57, cest-2.2,
T10B5.3, K12H4.6, C56C10.9, clp-6, smc-4, Y102A5C.40, W10G11.19, lin-26, T05C1.2, Y57G11C.40, ZK1193.4, col-17, math-6, lpd-6, trpp-10, clec-226, his-28, gtnt-54, npr-5, npr-32, fbxa-137, nlp-29, dnj-16, crn-3, str-109,
dmsr-7, C47E12.2, F47F2.1, jtr-1, C15B12.3, hrpk-2, ptrn-1, rpb-11, fbxa-195, lbp-3, fbxb-88, Y41D4B.24, F34D10.3, srh-127, Y39A1A.16, ZK512.4, prp-21, cdr-2, srh-276, tbc-14, F16G10.11, Y45F3A.1, F59F3.6, C10E2.1, helq-1,
C25F9.12, C47E8.11, B0507.2, rab-39, 21ur-4153, aass-1, C54F6.6, snf-1, C43D7.8, wdr-5.3, T12A2.3, eif-2Balpha, Y48G10A.2, syp-1, glb-32, W01A8.2, H04M03.12, srh-115, nssp-33, srp-7, Y44A6D.5, lin-24, F43G6.8, spig-14, Y55F3AM.9,
kin-21, cand-1, nep-23, sec-11, psa-3, grd-11, fask-1, ric-7, nhr-86, cyp-33C12, nduf-5, cyp-34A1, aip-1, pola-1, T08G5.2, glc-3, Y53F4B.23, meg-1, srh-2, F53G12.8, kup-1, R10D12.13, F29B9.12, K06H7.2, C56G3.2,
set-18, C26D10.4, nhr-162, sri-19, Y45F10D.6, ZK757.2, clh-1, srx-3, cri-2, Y45G5AM.5, T24E12.2, gadr-5, gly-18, ins-22, C25G4.2, dct-12, T10F2.5, lgc-26, F25E5.9, F54A3.6, fubl-3, del-6, ima-2, F55C9.6, fbxa-155,
Y53C12A.6, C17H12.11, F59B10.5, spd-1, Y39G8C.2, ZK822.1, F44B9.2, C41G6.13, hlh-10, ZC168.2, adbp-2, pho-10, pad-1, prp-4, pqn-52, Y48A5A.3, epic-2, bcat-1, cah-2, str-175, bath-13, dpy-4, numr-2, atp-1, hmg-3,
fic-1, Y105C5A.1, Y50E8A.1, K10C3.4, nspe-3, spas-1, nspd-7, Y48G1C.8, ubc-26, exc-15, Y73B3A.16, rpc-2, hsd-3, ubh-4, fbxa-135, srw-13, W06D11.1, T22F7.4, gtnt-9, math-37, F10E9.3, K08D8.11, C01G12.7, col-55, spp-1,
F31E3.6, B0222.10, tmed-12, lmtr-3, F14F9.4, cyn-17, F14H3.4, W02A2.8, F48E8.2, pde-6, spdl-1, nmur-2, ins-9, srw-122, cutl-9, B0310.2, C06B8.7, C33A11.2, gck-3, imb-2, ZK402.2, spin-3, F44E7.7, F43E2.9, col-14,
ghi-1, flp-34, C04G6.6, snx-3, nssp-65, msp-152, T25D3.4, lido-8, K07E1.1, rgs-6, F02C12.3, W03G1.2, F45D3.4, dhhc-11, C40H5.7, gtnt-4, nhr-275, F01G10.10, aly-3, rbm-34, R02D5.4, T09E11.6, Y39A1A.20, irld-64, Y57A10A.4,
clec-91, math-35, H04D03.2, str-164, ZK813.3, fbxa-138, EGAP9.4, acl-6, tim-1, gtf-2A2, mltn-5, F56C11.3, lgg-1, W04E12.9, pqn-35, sdn-1, dpy-9, drag-1, nifk-1, Y50D4A.3, Y11D7A.8, ace-1, dsh-1, C15B12.1, nspe-7,
F47B3.6, F18E9.7, bud-13, C10A4.13, mrpl-1, Y50D4C.2, srbc-49, swsn-7, fbxa-216, dnj-14, mrps-17, T26E3.6, tyr-1, R11D1.13, cyp-25A6, odr-3, unc-79, rpl-31, F55A11.6, epic-1, usp-5, D2045.7, hut-1, Y37E3.19, gsp-2,
xrn-1, rabr-4, F25G6.9, srlf-32, F58A3.3, srpa-72, C25A11.2, C46H11.10, trpa-1, tsp-7, F01G4.6, F07E5.8, npr-8, fbxb-72, mua-3, srw-36, axl-1, itx-1, skr-7, C15H9.2, T05H10.4, str-23, fbxb-9, bcas-2, C15F1.1,
ndub-2, nhr-42, F13A7.7, cutc-1, F28D1.6, maco-1, K07C5.13, F07E5.7, F11D11.21, vps-52, K07C5.2, cubn-1, T08B1.4, ZK1098.6, srsx-14, gap-3, asna-1, Y37E11AL.3, dbd-13, Y57A10B.2, rab-6.2, chdp-1, col-143, Y71F9AL.9, W09C2.10,
col-166, C33D3.3, F10G8.2, tsp-9, D1046.2, Y69A2AR.27, ttr-49, dnj-2, klp-12, bckd-1A, F13G3.6, aex-3, W07G1.7, H01G02.4, pnpt-1, glb-26, stip-1, glb-5, cmtr-1, srdf-2.1, fbxa-178, mig-2, pbs-1, W06E11.1, Y116F11A.3,
unc-112, ceh-38, F18E3.13, nadk-1, srx-10, F28A10.5, B0416.2, clec-147, F47F2.2, hpo-11, R13H9.6, ttll-4, Y43B11AR.3, F35C12.3, mcm-6, K06A4.10, hmg-11, Y46H3C.6, eri-3, his-31, F02E9.7, timm-23, rilp-1, F21H7.3, ptr-24,
Y23H5B.12, dhhc-2, cutl-29, cyp-33D1, VY35H6BL.1, ubc-9, Y57G11C.51, ceh-6, Y75D11A.6, Y73F4A.2, nhr-51, Y55F3AM.5, F58B3.4, let-522, Y105C5A.12, srh-45, unc-98, Y69F12A.1, hrg-10, F48C1.6, wago-11, K11H12.6, F57B9.1, prx-3, ivns-1,
R08A2.5, C26E1.1, pkc-1, rpb-8, dph-5, T23B7.2, lgc-42, Y95D11A.3, maea-1, cal-6, C49A9.6, Y46G5A.38, srx-115, nspe-8, smg-2, R102.6, dhs-9, F52H2.15, clu-1, W07G4.7, T28F3.9, C27H5.2, ugt-45, mak-1, clx-1,
mrp-7, mrpl-40, srz-100, srh-182, nhr-181, T19B10.5, F37D6.3, F35C8.5, M02H5.8, rexd-1, nhr-87, pezo-1, nlp-16, F31F7.2, nud-1, frm-3, K08B5.1, ugt-31, F36F12.7, W10C8.6, sdz-23, ppm-1.G, scpl-1, R13A5.7, pbs-5,
scl-2, pcmd-1, dhs-14, T21E8.4, gad-2, C18E3.3, vti-1, ape-1, F16G10.3, fipr-6, ZK512.7, ugt-66, txt-3, K04G11.1, nhr-139, fip-6, Y71H2AM.11, dpff-1, H08J19.1, T02G6.6, uncp-18, T01B7.13, egas-1, Y45F10D.7, F59B10.4

Transcription factor: blmp-1 (B lymphocyte-induced maturation protein 1 homolog)
